Primitive streak cell, Embryonic Kidney
Homo sapiens, CellMarker 2.0

Papers: Generation of Human PSC-Derived Kidney Organoids with Patterned Nephron Segments and a De Novo Vascular Network. Cell stem cell 2019 (PMID 31303547)
Tissue: Embryonic Kidney
Condition: normal

Marker genes (1):
- MIXL1 (Mix paired-like homeobox): experiment (PMID 31303547)
